Set: JIYOYE
Species: Homo sapiens
Database: Harmonizome dataset Klijn et al., Nat. Biotechnol., 2015 Cell Line Gene Expression Profiles
Description: disease: Burkitts lymphoma (Cell Line Ontology, CLO_0007025)
Set type: cell line
Association: gene-cell line associations by differential expression of gene across cell lines
Measurement: gene expression by RNA-seq

High expression (1639):
ETV3L, MYADML2, ALKBH1, ASMTL, RAD51L3-RFFL, WDR54, PRX, TVP23A, RFFL, ZNF267, GADD45B, ZBTB1, ZNF563, TRAF1, TNFAIP3, C11orf65, MOB3A, RIOX1, DTL, NUBP1, RELB, ASMTL-AS1, RAP1A, ZBTB25, NFKB2,
R3HCC1L, BUB1, SERPINB9, LOC100506023, ICAM1, ZNF160, GPR75-ASB3, NEK8, ZNF653, SNW1, KDM2B, A4GALT, HECW2, MAP2K2, ASB3, TFB1M, ZNF14, EIF3IP1, HLA-H, MKNK2, TYW3, PBX4, RBPJ, FSD1L, ARID5A,
SIRT6, BCKDHA, LOC100132272, TBC1D22A, ALDOC, IL32, CSRNP1, EEFSEC, FBXO42, CD27, ZBTB32, SLIRP-OT1, TIAM2, ZNF672, MGAT3, CEP19, JADE3, LRRC28, APOL3, CCDC13, DARS1, RAB29, FBRS, TGIF2, HEATR4,
PRDM2, B9D2, RNF19B, PASK, PGAM1, ADORA2A, PPP4R4, TRAF3, CFAP58, GMIP, SAP30, MYO1G, GSTZ1, SGO1, TRAF3IP3, CD27-AS1, THEMIS2, KDM3A, CCR10, MIR3661, ZC3H7A, FAS, FAM162A, RAD54B, C3orf38,
RAB9A, MED26, WHAMM, TENT4B, CFAP96, ARID3B, TRIM26, HCP5, HROB, TTC41P, ARHGAP10, ZFYVE1, MTFP1, LTB, S1PR2, TNFSF4, CLPP, VRK1, CCNK, RYBP, MRPS18A, HSCB, CXCR5, RPP38-DT, CPSF2,
ANKZF1, ZNF318, EIF4ENIF1, MAP3K4, ZNF408, NT5DC1, EED, ERICH6, VIPAS39, LRWD1, LOC407835, LRRIQ3, RSPH9, SMG6, ARMH3, HNRNPL, TPI1, UQCRFS1, RBM15, APBA3, SEC24A, FNBP1, NCKIPSD, TNIP2, HELB,
RPS2, CRYZ, GGNBP2, DNAJB2, EIF1B-AS1, ABTB2, LAPTM5, NECAP2, FBXO5, SPACA9, FAM53C, NSA2, TMEM266, TMEM102, CDC26, AKIRIN2, PLAA, LOC100127974, SLC25A46, SUV39H1, TANK, UPRT, TYK2, TUBG1, BHLHE40,
HVCN1, PMAIP1, KDM8, DENND6B, GBE1, RNF113A, IFT74, PFKFB4, TSPAN33, GCSAM, MACO1, ILRUN, PPARGC1B, GMPPB, TAF4B, CFLAR-AS1, ZNF296, ELL, TFEB, ANKRD33B, GCDH, NR6A1, MRPL39, MIR761, TAP1,
TNFRSF1B, ERO1B, ACAP1, ZNF2, ISG20, FLOT2, CD74, ZNF654, ZNF543, PPP2R5E, SMYD4, MKRN2, DDX24, MDH1B, ASF1B, APOBEC3B, LOC440434, CDC25A, LOC100506476, DUSP16, ISCU, PFKL, C1orf50, ZDHHC18, SEC61B,
ZBED1, TP73, NUDT18, TDP1, SLC15A4, CFAP57, BORCS6, SLX1A-SULT1A3, BACC1, FBXW4, IGFALS, PSMB9, PPP1R21, MISFA, NSUN5, RNU7-1, GMPPA, DOHH, TRAF4, HLA-DMA, DTNBP1, ETV6, MIR497HG, GABPB1, AKAP17A,
HLA-L, LIPT2, TBX21, KBTBD3, ZNF79, POPDC2, PPP1R15A, ZNF766, TRIM69, C12orf60, PNRC1, SNORD24, CCDC28B, TCTN1, TMOD1, APTX, AURKAP1, ZNF837, AFTPH, HLA-DMB, RPS17, MIR4469, DNAAF19, BNIP3, RNF168,
PSMB8-AS1, WRAP53, PPP1R9B, CCT6A3P, PLK1, GRB2, ZFAT-AS1, TNFSF9, SULT1A3, NFKBIE, NEK9, CDC6, JUNB, CNOT10, IFI27L1, SIK3, YY1, MBD2, HLA-G, FABP6, FBXO46, LOC646626, TOPORS, RAET1K, RGS16,
LPXN, CCNF, LINC00471, SUGT1, ZNF354A, TTC9C, LDHA, STX5, RNGTT, ADORA2A-AS1, CFLAR, HDIP1, NSMCE3, CCDC32, DNAJA1, TEX9, MED16, DPCD, RASSF5, ATE1OSP, SMAP2, MIF, RWDD2A, PLEKHF1, RPL28,
PLCG2, SCIMP, SH2B2, SPTY2D1, MIF-AS1, ZNF658, LOC100130950, PIAS2, TCAF2, HMGCL, PSMB8, PGM1, INTS12, C9orf43, EIF3D, RFTN1, MIDEAS, TSTD2, IFIH1, CTDP1, PHACTR1, JMJD6, FBXO16, ZNF684, USP2,
SP140, RAD51C, GYS1, PPP4R3A, ZNF490, NSL1, TRMT44, PROX2, TIMM29, IFI30, UBL7-DT, PAOX, FRG1, LILRB3, ENTPD1-AS1, PTPRCAP, KLHL26, CDKL5, APOBEC3A, SERTAD1, SLC25A19, SDE2, UFSP2, BIRC3, SNORD95,
MIR210HG, SLC25A51, LINC00652, DENND4A, HIC1, HMGA1P8, RETREG3, GPANK1, ANGPTL6, PER1, SRSF3, EFCAB7, NFKB1, PDE6D, FCMR, SNX11, EIF2B2, PSMC1, BRAP, LOC652276, RPL18, APOBEC3D, PPCDC, ZNF460, UPB1,
MRPS18B, TMED8, SMU1, DTNB, PRMT1, LGMN, MITD1, ALKBH7, SRA1, TRIM11, ANP32AP1, KIF27, CYB561A3, IL10RB, KSR1, KASH5, CRSP8P, HTT, RALY, SLC25A17, LARGE1, PRMT9, SPATA7, MARCHF5, HLA-F,
ZFAT, CLK3, MRPS11, NCF2, CATSPERD, SMARCA2, RPS10, MIS18A, RBX1, IFT43, MAP4K1, EIF2D, SELENOK, RASGRP3, LOC100131655, LOC100132352, CCDC167, ICOSLG, LCP1, ENO1-AS1, CUL3, ZNF292, HINT2, MGAT2, COQ8B,
RILPL2, RPL23AP7, SPCS2P4, ARHGAP44, ING2, DEPP1, DRAM1, MIR423, MIR3620, RNA28S5, CD83, ZNF574, ZNF671, ZMAT5, NEK10, UBALD2, COX17, INTS7, LOC389765, NFKBIA, NUP58, YTHDC1, KDM4C, PPP5D1P, RARA,
RLF, ZNF669, PDLIM1, MALT1, GTF2B, MARK3, TMEM143, MAP2K4, FAM117A, NCAPG, NFKBIB, LIN54, MAP2K1, PIK3C3, MRM3, IQCH, TIFA, P4HA1, TRAIP, FIP1L1, ANAPC10, ZNF317, ZSCAN2, MT-TN, KLF10,
ACADM, ITGAM, ST7-OT4, GPATCH3, ZNF264, IZUMO4, ZNF189, DNAJC28, NIPA1, SH3TC1, ERCC4, MLH1, ESCO2, CPEB4, TMEM232, ZSWIM9, LOC100507462, HLA-C, RTTN, KIF24, ZNF674, CENPM, ZNF81, PPA1, VOPP1,
PLRG1, JPH4, PPP1R2B, ZNF564, CPOX, MDS2, GTF2H2C_2, RPUSD2, ZUP1, DNAH17, ZCCHC4, B3GNT2, RPS6KA1, GPR19, C16orf95, GEMIN7, PLEKHO1, ENO4, HSD17B6, HIVEP1, GTF2H2C, TEX19, RPL6, BTN2A2, MIR4685,
CHCHD6, COX4I1, BNIP3L, CLP1, NEK2, BFSP2, CCZ1, TRNAU1AP, EXO1, PIM3, ARHGAP31, IL23A, TZMP1, GTF2H2, ZNG1E, APOBEC3F, RAB4B, TXNL4B, RBM34, HASPIN, RAD9B, SWAP70, HTRA2, HLA-A, RPL10A,
LSM12, ELP6, PRMT2IP, ZNF821, RBBP5, NEDD1, USP30-AS1, MT-TA, COMMD1, CHST7, DBIL5P, SNAI3, PCBP1, MAPKAPK2, ZNF565, EPS15, LIMD2, METTL25, RAB8A, MRPL42P5, SMARCA5, SNAPC3, FLJ13224, IDNK, SPATA24,
MYBL2, LDHAL6A, LOC100133315, NECTIN1, LOC100506379, SEPTIN1, RBM26-AS1, NPL, FRA10AC1, MACROD2, TICAM1, USP7, ZNF444, ALKBH5, TSLIG2, ZBTB10, NAIF1, CYLD, JAK3, CFP, ZNF688, ENTPD3-AS1, WDPCP, GTF2IRD2P1, ZNF628,
ARID3A, RNF5P1, IER5, NRBF2, PLCXD1, N4BP3, LOC100506922, ARHGAP19-SLIT1, HARBI1, ABRAXAS2, ABT1, RCL1, TRMT10A, TSLIG1, SNORD139, SYCE2, EGLN1, EAF2, IQUB, ICAM3, ZC2HC1C, UBE2G1, MRPS9, DDHD1, SOAT2,
GUSBP4, DCAF17, KCNN3, SCOC-AS1, CDKN2AIP, LOC100652894, MIR3655, SNX4, LINC00847, CCDC163, ULK4, EXOSC3, PPP2R3B, DYRK3, HLA-DOB, BMF, TMEM131L, TP53, ABHD17B, METTL15, SKA1, EGR2, GPI, PPP4R3B, FAAP24,
SOCS1, PPP2CA, MED27, LIN52, MIR4271, ZNF546, NFXL1, SOWAHD, LOC284837, SNORA7A, CHMP4A, PEF1, BBS12, C9orf85, AKAP8L, TCEA1, SRP68, ST7-OT3, MED6, ZNF613, ROCK1P1, LOC100507670, SGPP2, INKA1, DLST,
ALKBH4, RND1, LOC100508329, SLIT1, ZNF101, MRPL2, BORCS8-MEF2B, DUSP2, H4C5, IK, TRAPPC5, THOP1, SIRT4, ZSCAN22, TLE6, EMC9, UBE2E1, SLC25A42, FBXL12, VPS33A, PJVK, HSH2D, MEF2B, PEX3, TRIM35,
CCDC28A, EFCAB11, LOC100287042, SEC14L1, SRRT, LOC100287329, CORO1A, RTCB, ABHD8, FDPS, ZNF584, RPA1, LOC100506746, UNC119, GRN, ZBTB17, HEATR3, ENTPD1, PRKRA, DHDH, ST7-AS1, LOC100288842, SLC25A6, ZNF184, SLX1A,
RWDD4, TCEANC, C1orf54, SLC45A3, POLD1, ZBTB43, IP6K1, RCBTB2, ATP23, TRIM68, SEC23B, ZC2HC1A, MATN1, PITHD1, SNORD23, ZNF341, XAB2, MIR3654, SAFB, ACTR8, TOP1P1, LOC100506083, LINS1, EXOSC5, SYNGR3,
EIF3CL, SLC7A5P1, SYNE3, ST7-AS2, TRIM39, PLCL2, TMEM217, ERMARD, MIMS1, RORA, SNORD15A, PSMB10, COA8, NACA4P, HSDL2-AS1, SMG1P2, PPIL4, CFL1P1, C2orf81, GPKOW, ERH, TMEM38A, C1orf74, USO1, MIR4461,
ZNF396, RFX3, BANP, OARD1, ZNF668, RB1, C4orf36, TEDC1, KCNIP2-AS1, ZNF395, TNFRSF13C, HCST, H4C3, PMS2CL, ZNF182, MIIP, ZBTB49, DNAJA2, PDS5B, EPCIP-AS1, ZFP1, IDH1-AS1, FKBP8, NACA2, STIL,
SIGLEC10, LAP3, PVRIG, ANKRD37, EXOSC9, SAMM50, ASCC1, TRADD, HNRNPD, YAF2, DDX20, ZAN, MRPL44, MRPL28, POFUT4, ITGB7, HMGN2, NUP210L, CFAP251, CLIC2, LINC00926, SGMS1, ARFGAP3, TLK1, HBS1L,
RASGRP1, MTRNR2L8, KDM4B, LOC727896, PRDM1, CLK4, ALG1L2, MPI, AK8, TFAM, FDXR, PIAS4, CATSPERH, CD58, PISD, IRF2, COPE, EML2-AS1, MIR3610, HESX1, NAA38, RPL35, ZNF624, CCDC102B, MXI1,
UVRAG, SHQ1, SHKBP1, HLA-B, ENO1, FBXW4P1, RPS18, PPP1R7, MARCHF7, RAB33B, TMEM91, MVD, RBM22, STAG3, LOC440600, ZNF709, MAPK1IP1L, EEF1B2, EPOP, C19orf47, C4orf33, ZNF484, ZNF174, LRR1, MIR4742,
DNAH6, LRIG3, MIOS, CXXC1, GRK4, PTRHD1, ETFDH, HLA-E, P2RX5, PUS10, ZNF136, NOMO3, PAAF1, NGLY1, LOC100507250, HINFP, SLC7A7, MIR1292, AEN, PIK3IP1, HELLS, GTF2E1, LOC100128164, IER2, RNF34,
MFAP1, TKTL1, MIR1281, R3HDM4, BABAM2-AS1, BAK1, CDCA4, UBE2D2, GON7, OXA1L, MIR564, MCPH1, DOK1, IKBKE-AS1, TREX1, NUDT4B, DUSP10, CD72, SCARNA9, TMEM161B-DT, DDX39A, CCDC12, CLIP2, PSME2, CLEC2D,
PRH1, PPP2R5C, HMGA1P4, RPS10-NUDT3, CD22, AMPD3, DNAJC17, RIOK3, LYSMD3, PHF21A, KREMEN2, ITSN2, LOC100129518, PRKAR2A-AS1, LOC100652897, BCDIN3D-AS1, LONP1, CHIC2, PIGA, LOC649330, HEXIM2, CERS4, NDUFA8, INTS6, THAP2,
GTPBP1, MBD1, MIR658, DYNC2LI1, SHLD1, DDB2, HNRNPCL1, RNF38, NOA1, MEF2A, SAFB2, CCDC174, SPMIP4, IKZF2, AMBRA1, NDUFS7, SLC2A5, HSD17B7, SEMA7A, DGLUCY, TEC, SLC11A1, ARL14EP, ASPHD2, MRPS6,
PIH1D1, DHRSX, KCNIP2, GLE1, LOC554249, TGFB1, SCARNA2, ZNF92, BMP2K, BTG1, HERC1, RSBN1, CPEB3, TLR9, IRAK1BP1, SLC41A2, DMC1, RPL36AL, USP50, GAPDH, PLEKHO2, POU2F2, SRP14-DT, NGFR, TFRC,
GPSM3, ETV2, ANP32CP, NR3C1, ZNF141, PTAFR, LOC648771, CYTH1, RUSC1-AS1, RHOG, RNF126, CCDC192, CASTOR3P, FH, RPS15A, PLEKHH3, ALDOA, AGO3, ITGAL, UPF1, LOC100508408, SOCS3, USP48, SHPK, RBM14-RBM4,
UBXN11, SLC35F2, RNF122, CD99P1, RPS6, SLC13A4, KCMF1, ZNF782, STX8, GALR2, MCEE, SNORD118, RNU2-2, RNU2-1, ZCCHC7, RIC1, ORC1, HAT1, FUT2BP, ITGAX, SUMO1P3, RAD51B, FAM161B, NUMB, PSME1,
MAP1S, ZKSCAN4, MTRNR2L1, RUMY1, SLC38A9, TRMO, ANP32A, RPS12, GRHPR, RO60, SMG1P5, CBLN3, HCLS1, LOC143188, RPL13AP5, RMC1, MPC1, RAB21, RAPGEF1, SH3BP1, CPNE5, CIMAP2, ZNF581, TCF3, CFAP53,
ST20-AS1, WNT10B, PPM1K, CAAP1, CCM2, RASSF1, WDR38, CRTC2, RASGRP4, SHOC2, BCL7A, MTFR2, ZNF691, PIM1, SEPTIN6, CD79A, RPL23AP82, CMC2, EXOC8, FPGT-TNNI3K, PRPSAP2, CHMP7, RASA4, TET3, MIR4667,
LINC01588, CDC40, MTERF4, RFX2, PPM1N, PIAS1, HNRNPK, SCLT1, ARID4B, NSRP1, AKAP13, RGS14, PIM2, KLHL12, TEX14, ATF3, SHBG, RAB37, SPACDR, MSH3, SGF29, NOP53, NRG4, S100PBP, LOC100287944,
ZNF383, ST20, RPL36, GNPAT, KCNN1, DESI2, TTF2, MAST3, MIR632, TMEM186, PPM1D, POC5, SYMPK, MAD2L1BP, COX10, PDE7A, ITPKB, ZNF143, ZNF596, HP11026, PIP4K2A, WDR24, TRAFD1, USP15, CHST12,
ZNG1F, PDCL3P4, OMA1, ARL3, SYNGR2, PIK3CD, LOC344967, PFKFB1, IKBKE, SIDT1, ZNF324, SLC4A1, MRPS31, RNF181, ACTR3, ZNHIT3, USP38, EDEM1, MAP3K8, ATP5PO, ZSCAN20, POU6F1, FGF7P3, CHADL, TICAM2,
SNX25, ORC3, TMEM160, TRAF2, SCARNA13, H2AC12, C18ORF21, SESN2, RNASEH2A, CCDC34, PARS2, MIR4741, MRPS5, FAHD2B, SERTAD2, INSIG2, TRMT1L, RPS13, SLC1A1, TCF19, HOMEZ, XRCC3, RPL19, GNG7, POLR1E,
LOC285819, IPMK, PFKFB3, ZNF547, SH2D3C, RASA4B, CUEDC2, E2F8, MCM2, NUP133, BCL2, ZNF277, FMNL3, DRG2, CFAP68, PELI1, CIMAP1B, ZNF93, CORO7, RPLP1, EPC1, ST6GAL1, KLHL18, STS, PPP3CB,
AKNA, IFNAR2, RAVER1, CCT6A2P, PTER, MRTFA, LOC100287015, PHF23, DIS3, ALAS1, ZNF555, STAT1, NMNAT1, FOXP3, UBAP1, PHF3, RINL, ZNF324B, RABGAP1L, NOXRED1, RTCA, CNOT9, CA9, ANGPT2, HIVEP3,
RPL24, KCTD18, GPATCH2L, EXOSC8, TFIP11, LIAS, KRABD5, NOC3L, ADPRM, ST6GALNAC4, TDP2, LCK, ZNF571, LOC100506248, UBE3D, CBX3P2, CBLL1, MR1, CCNA2, HK2, DDX41, JADE2, KLF13, MIR1204, ISCA2,
LOC400927, FBXO33, UBE2MP1, VCF1, CCP110, ELL2, NAALADL1, NDC80, IP6K2, TBC1D10A, CLEC16A, GDPGP1, ZRANB3, MIR4700, TMEM183BP, FAM53A, PIBF1, ACO2, CHEK1, SFI1, ZNF416, WARS1, CASP3, RPL19P12, SEMA4A,
SAMTOR, LOC100507291, NARF, PPTC7, LOC400099, TFPT, SWT1, BLOC1S3, AEBP2, ATP6AP1L, TXNDC11, ORC6, WDR20, LOC439994, RASSF4, GPN2, ATP2A3, DYNC1LI1, RPL26, BRF2, TBPL1, FIGNL1, DUSP11, MMAA, ABCE1,
EIF1B, MAPK3, ERICH1, THOC7, NAPSA, LENG1, DHRS13, PGK1, ARHGEF3, COX7A2L, LIN37, WDR76, NOPCHAP1, PPP1R15B, FLT3LG, NFKBID, SDCBP2-AS1, THG1L, GTF3C5, NCOA3, LINC01128, CASP9, IFNAR1, TAB1, CEND1,
PRKCD, BTG2, RAMAC, MELK, SNX5, ZNF8, TRAPPC6A, KIAA1958, C21orf91-OT1, DCAF15, BTN3A2, RAB43, ZNRD2-DT, BLOC1S5, MRPS18C, RCOR3, TSC22D3, KIN, ZNF430, INKA2, IRF7, LOC100506753, POLN, SNORA53, LOC642361,
TBR1, LOC256880, DDN, DORIP1, PLA2G4C, WASH7P, FANCD2OS, IRF5, DCAKD, TOB1-AS1, ABHD18, CTR9, ZSWIM3, MIR4641, FICD, AFG1L, CEPT1, ABHD6, GPR68, ZCCHC8, C10orf88, NDUFAF1, BLTP3A, CAGE1, VRK2,
NHLH1, ZNF689, NKAPP1, PPP2R3C, C19orf38, HTR2B, CORO7-PAM16, SNORD37, U2AF1, RAC2, LOC100507258, MAN2B1, LIAT1, TBC1D10C, NFATC1, MSRB1, FSAF1, TCEANC2, TUBB4A, TYMS, PSMA1, IGFLR1, MATN1-AS1, ZNF20, H3-3A,
DVL2, NCAPH, MLLT3, PMVK, PINX1, SETD3, CEP128, LOC100294341, QARS, ZNF76, TTC32, SNAPC5, TESK2, BCDIN3D, SEMA4D, FAM227B, H4C16, E2F5, N4BP2L1, AK4, ZNF554, ZNF586, ARPC4, GPN3, PPFIBP2,
PELP1, CYFIP2, GABARAPL2, STK17A, C1QTNF9B, ACP5, ARL17A, STAR, SRBD1, TP53BP2, MIR611, GSKIP, ASB8, CABP7, IKZF5, EEIG1, NDUFA11, SRP54-AS1, PPP1R2, H2BC13, SELPLG, CDT1, MAPKAP1, ALDH8A1, EIF2B4,
SNORA3B, AGTPBP1, LOC100652758, ING1, RABGGTA, MARCKS, NOAZFP, MT-TP, MRPL45P2, MTF2, TAF1A-AS1, THUMPD2, WBP11P1, VCP, LOC100134368, IL4R, GAMT, ZNF124, ZFP36, LAT2, OGDH, FBXO15, CD37, RPL7A, WASHC3,
ICMT-DT, NSUN3, LDAH, RPL34, PROB1, HLA-J, MANF, RSPH1, SPOP, WBP4, LINC00539, MIR2110, MEGF11, KATNA1, CCDC69, MRPL10, LOC100289495, MIR4707, C1D, CCDC117, TNIP1, IRF1, THAP9, LINC00324, DNAAF8,
ZBTB11, WASHC2A, LYN, MGAT1, NDE1, PNRC2, MOB2, RPL13, FAM193A, FBXO48, FAU, PATL2, TNKS, ARL8B, POLA2, HERPUD1, CINP, MIR4426, CDCA2, RAB8B, PPP3CC, CARMIL2, LOC100289092, PARVB, PREX1,
FHAD1, RPS23, HDAC7, NCKAP1L, ARHGAP19, TSLIG3B, THOC3, PHF11, POLR2D, MAP2K7, CPLANE2, RRP8, SLC25A23, PPP2R5B, IQCB1, ST7, KIF2C, PDCD4, MRPL22, LRRC41, H1-4, PTK2B, RHOV, ZMYND12, CAB39,
YJU2, NFX1, EIF3M, FAM186B, CDC42SE2, ZNF18, ZNG1A, C16orf86, VDAC2, WDR48, AKIRIN1, RPL18A, PPP2R2D, H3C2, ARHGAP45, ANXA6, RPS9, STX18-AS1, EIF2AK3, SERF2-C15ORF63, IL16, WDR18, ZBTB24, ETS1, ATP6V1H,
CCDC87, UBE2I, SNORA69, NLRP1, PFN4, BCL6B, HELQ, AMZ1, SF3A1, C1orf162, RPL23P8, TMEM120A, RAB30, EAPP
